Bryostatin 1
Homo sapiens, DSigDB

Evidence: ChEMBL activity

Targets (3):
- PRKCA (protein kinase C alpha)
- PRKCB (protein kinase C beta)
- PRKCD (protein kinase C delta)
